protein import into nucleus (GO:0006606)
Drosophila melanogaster, FlyEnrichr library GO Biological Process 2018

Set type: genes annotated to a Gene Ontology biological process

Genes (53):
Nup54 Ipo9 Cse1 hth Ran-like CG10950 Nup153 Arts CG2113 CG14712 Nxt1 Gp210 Ntf-2r Nup214 Nup107 Pen CG8219 Ran Ras85D Rcc1 Nup75 Nup188 Nup154 Fs(2)Ket exd
CG10286 Grip tim Impbeta11 Apl Sumo msk Nup93-1 Sec13 Nup133 Nup98-96 Nup205 Tnpo cdm Nup160 Tnpo-SR Nup93-2 CG3630 cry Nup358 Nup50 mbo lwr Karybeta3 Hsp83
Nup62 Kap-alpha1 Ntf-2
